Organism: Homo sapiens
Source: GenCC gene-disease validity submissions

Genes (8):
- NR5A1 (nuclear receptor subfamily 5 group A member 1): supportive (autosomal dominant, Orphanet) PMID:25580123
- SRY (sex determining region Y): supportive (autosomal dominant, Orphanet) PMID:17493621
- GATA4 (GATA binding protein 4): supportive (autosomal dominant, Orphanet) PMID:21220346
- ZFPM2 (zinc finger protein, FOG family member 2): supportive (autosomal dominant, Orphanet) PMID:24549039
- MAP3K1 (mitogen-activated protein kinase kinase kinase 1): supportive (autosomal dominant, Orphanet) PMID:21129722
- WWOX (WW domain containing oxidoreductase): supportive (autosomal dominant, Orphanet) PMID:22071891
- DHX37 (DEAH-box helicase 37): supportive (autosomal dominant, Orphanet) PMID:31337883
- SOX9 (SRY-box transcription factor 9): supportive (autosomal dominant, Orphanet) PMID:22051515

Disease: 46,XY partial gonadal dysgenesis
Identifier: MONDO:0016674
